Organism: Mus musculus
Source: Mouse Genome Informatics, Mammalian Phenotype annotations of single-gene genotypes

Genes whose perturbation gives this phenotype (26):
- Pald1 (phosphatase domain containing, paladin 1): Pald1<tm1Vlcg>/Pald1<tm1Vlcg> PMID:29133847
- Fut8 (fucosyltransferase 8): Fut8<tm1Nta>/Fut8<tm1Nta> PMID:16236725
- Itgb6 (integrin beta 6): Itgb6<em1(IMPC)Ccpcz>/Itgb6<em1(IMPC)Ccpcz>
- Prkab1 (protein kinase, AMP-activated, beta 1 non-catalytic subunit): Prkab1<tm1b(KOMP)Wtsi>/Prkab1<tm1b(KOMP)Wtsi>
- Ap4e1 (adaptor-related protein complex AP-4, epsilon 1): Ap4e1<tm1b(KOMP)Wtsi>/Ap4e1<tm1b(KOMP)Wtsi>
- Mfap4 (microfibrillar-associated protein 4): Mfap4<tm1Ascr>/Mfap4<tm1Ascr> PMID:26033354
- Rab38 (RAB38, member RAS oncogene family): Rab38<cht>/Rab38<cht> PMID:18832574
- Dcaf8 (DDB1 and CUL4 associated factor 8): Dcaf8<em1(IMPC)Ccpcz>/Dcaf8<em1(IMPC)Ccpcz>
- Hycc1 (hyccin PI4KA lipid kinase complex subunit 1): Hycc1<em1(IMPC)Ccpcz>/Hycc1<em1(IMPC)Ccpcz>
- Tlr4 (toll-like receptor 4): Tlr4<tm1Aki>/Tlr4<tm1Aki> PMID:17053835
- Fbn1 (fibrillin 1): Fbn1<Tsk>/Fbn1<+> PMID:6971670
- Chfr (checkpoint with forkhead and ring finger domains): Chfr<tm1a(KOMP)Wtsi>/Chfr<tm1a(KOMP)Wtsi>
- Apoe (apolipoprotein E): Apoe<tm1Unc>/Apoe<tm1Unc> PMID:18344414
- Fnip1 (folliculin interacting protein 1): Fnip1<em1(IMPC)Ccpcz>/Fnip1<em1(IMPC)Ccpcz>; Fnip1<em1(IMPC)Ccpcz>/Fnip1<+>
- Fat3 (FAT atypical cadherin 3): Fat3<em1(IMPC)Ccpcz>/Fat3<em1(IMPC)Ccpcz>
- P2ry14 (purinergic receptor P2Y, G-protein coupled, 14): P2ry14<tm1.1Shbg>/P2ry14<tm1.1Shbg> PMID:24993824
- Serpina1: Serpina1<em#Chmu>/Serpina1<em#Chmu> PMID:29453277
- Ltbp4 (latent transforming growth factor beta binding protein 4): Ltbp4<Gt(U3Cre)1Vmel>/Ltbp4<Gt(U3Cre)1Vmel> PMID:20106877; Ltbp4<Gt(U3Cre)1Vmel>/Ltbp4<Gt(U3Cre)1Vmel> PMID:12208849
- Selenon (selenoprotein N): Selenon<tm1Begg>/Selenon<tm1Begg> PMID:23325319
- Btbd7 (BTB domain containing 7): Btbd7<em1(IMPC)Ccpcz>/Btbd7<em1(IMPC)Ccpcz>
- Kl (klotho): Kl<kl>/Kl<kl> PMID:10615062
- Atp7a (ATPase, copper transporting, alpha polypeptide): Atp7a<Mo-blo>/Y PMID:937819
- Cftr (CF transmembrane conductance regulator): Cftr<tm1Unc>/Cftr<tm1Unc> PMID:9399953
- Sftpa1 (surfactant associated protein A1): Sftpa1<tm1Haw>/Sftpa1<tm1Haw> PMID:12740217
- Fstl1 (follistatin-like 1): Fstl1<tm1Ajn>/Fstl1<tm1Ajn> PMID:31834999
- Smpd3 (sphingomyelin phosphodiesterase 3, neutral): Smpd3<fro>/Smpd3<fro> PMID:22945695

Phenotype: increased lung compliance
increased ability of the lung to distend in response to pressure without disruption, usually expressed as the unit volume of change in the lung per unit of pressure
Identifier: MP:0010895
Synonyms: increased pulmonary compliance
Parent terms: is a abnormal lung compliance
